# NFIC human tf ARCHS4 coexpression

Organism: Homo sapiens
Source: Enrichr library ARCHS4 TFs Coexp
Set type: genes whose expression correlates most with the named gene across public RNA-seq samples
Resource: http://amp.pharm.mssm.edu/archs4

Genes (299):
ABCA2, ABL1, AC255361.1, ACADVL, ACTA1, ACTN2, ACTN4, ADAM15, ADD1, ADGRA2, AEBP1, AGPAT3, AKT1S1, ANGPTL2, ANKH, ANKRD52, AP2A1, ARHGAP23, ARHGAP35, ARHGDIA, ARHGEF17, ASB10, ATN1, ATP2A2, BCAR1,
BCL2L2, BCL9L, BGN, BIN1, BTBD2, C1QTNF1, CACNB1, CAMTA2, CAPNS1, CARM1, CASKIN2, CASZ1, CAVIN1, CCDC92, CD151, CD81, CDC42BPB, CDC42EP1, CENPB, CEP170B, CHPF, CIC, CLPTM1, CLSTN1, CLUH,
CNOT12, CNTNAP1, COL16A1, COL6A1, COPZ2, CORO6, COX6A2, CPTP, CRAT, CREB3L1, CRTAP, CSRP1, CTDNEP1, CTIF, CTSF, CUEDC1, CYB5R3, DAB2IP, DAG1, DCAF6, DLGAP4, DMPK, DNAJB2, DVL1, DVL3,
EEF1A2, EHD2, EIF4G1, EPAS1, EPHX1, EPN1, ERGIC1, FAM20C, FASTK, FGFRL1, FHIP2B, FHL3, FLNC, FOXP4, FXYD1, FYCO1, GAS2L1, GBF1, GIT1, GPC1, GPIHBP1, GRINA, GYS1, H6PD, HDLBP,
HHATL, HIPK2, HOXC10, HSPB6, HSPB8, HTRA1, IGFBP4, INF2, INPPL1, INTS1, IQSEC2, ITGA7, JPH2, KANK2, KCNJ12, KIF1C, KIFC2, KLC2, KLF9, KLHL38, KLK4, KMT2D, LAMA5, LAMB2, LDHD,
LMNA, LRP1, LTBP3, LTBP4, LYNX1, LZTS2, MACROD1, MAFK, MAP3K6, MAP4, MAP7D1, MAPK8IP3, MAPRE3, MAST2, MEF2D, MFN2, MICAL3, MINK1, MLLT1, MLXIP, MPRIP, MT-ND6, MTCL2, MTSS2, MXD4,
MXRA8, MYADML2, MYL2, MYL9, MYLK2, MYO18A, MYO1C, NACC2, NCOR2, NDRG2, NDST1, NFE2L1, NHERF2, NPDC1, NR1D1, NUCB1, NUMA1, OBSCN, OGDH, OPLAH, PACS2, PACSIN3, PARVA, PCOLCE, PDE4A,
PDGFRB, PERM1, PHLDB1, PIEZO1, PIP5K1C, PKD1, PKD1P1, PLBD2, PLCD3, PLEC, PLEKHM2, PLOD1, PLPP7, PLXNB2, PLXNB3, PNPLA2, PNPLA7, PPP1R12C, PRKACA, PRR12, PRRC2A, PRRC2B, PTPA, PTPN23, RAB11B,
RAB11FIP3, RAB11FIP5, RAB5B, RAD23A, RAI1, RAPGEF3, RERE, REXO1, RIPOR1, RP11-1212A22.1, RP11-5A19.5, RP11-958N24.1, RRBP1, RUSC2, S100A1, SAMD4A, SAMD4B, SCAF1, SCARA3, SCN1B, SCN4B, SCRIB, SEC16A, SELENON, SETD7,
SGCA, SH3GLB2, SH3PXD2A, SHISA4, SIN3B, SKI, SLC12A4, SLC25A23, SLC2A4RG, SLC41A1, SLC4A2, SLC9A1, SMTN, SNED1, SNTA1, SNX33, SOD3, SORBS1, SORBS3, SPATA20, SPEG, SRCAP, SREBF1, SRRM2, SSC5D,
STAC3, SUPT6H, SVIL, SYDE1, SYNM, SYNPO, SYNPO2, SYPL2, SYT7, TAOK2, TBC1D9B, TBX3, TCAP, TCEA3, TEF, TESK1, THRA, TIMP2, TLE5, TMEM184B, TNK2, TNRC18, TNS1, TNS2, TNXB,
TOM1L2, TPCN1, TPM2, TRIM54, TRIM8, TSC2, TSPAN9, ULK1, VASN, VEGFB, WBP2, WDTC1, WIZ, WNK2, ZBTB4, ZBTB47, ZC3H7B, ZCCHC24, ZDHHC8, ZHX3, ZMIZ2, ZNF358, ZNF865, ZSWIM8
